ribonuclease MRP activity
Caenorhabditis elegans, Gene Ontology annotations

Catalysis of the site-specific cleavage of RNA by a catalytic RNA-mediated mechanism; substrates include the A3 site in the ITS1 of pre-rRNA.

Identifier: GO:0000171
Synonyms: RNase MRP
Parent terms: is a RNA endonuclease activity; is a hydrolase activity, acting on ester bonds
Aspect: molecular function
Evidence codes: IEA electronic annotation

Genes annotated directly (1):
- mrpr-1 (ncRNA): enables, IEA
